LBD23 (AT3G26620)
Arabidopsis thaliana, AGRIS AtRegNet

DAP-seq targets, PMID 27203113 (1361):
4CL1, 5-FCL, 5PTase12, 5PTASE13, A/N-InvC, AACT1, ABAP1, ABCB12, ABCB17, ABCG19, ABF1, ABI4, ACA.l, ACA4, ACHT2, ACL, ACP4, ADT5, AGC2-1, AGL83, AGO9, AGP30, AGP31, AGT2, AHG2,
AHL22, AIB, AIR9, ALDH5F1, ALMT9, AMP1, ANK, ANNAT4, APR2, AR192, ARA6, ARAD1, ARF10, ARGOS, ARO2, ARPC4, ARR3, ASAT1, ASIL2, ASY2, AT1G01300, AT1G01320, AT1G01355, AT1G01570, AT1G01980,
AT1G02550, AT1G03040, AT1G03150, AT1G03510, AT1G03620, AT1G03830, AT1G04030, AT1G04230, AT1G04330, AT1G04830, AT1G05135, AT1G05210, AT1G05370, AT1G05430, AT1G05675, AT1G06170, AT1G06710, AT1G07280, AT1G07473, AT1G07940, AT1G08440, AT1G08592, AT1G08890, AT1G09176, AT1G09520,
AT1G09890, AT1G10020, AT1G10160, AT1G10350, AT1G10385, AT1G10730, AT1G10770, AT1G10850, AT1G10900, AT1G11340, AT1G11360, AT1G11540, AT1G11670, AT1G11700, AT1G11930, AT1G12050, AT1G12150, AT1G12230, AT1G12380, AT1G13670, AT1G14250, AT1G14330, AT1G14430, AT1G14470, AT1G14500,
AT1G14730, AT1G15200, AT1G15670, AT1G16000, AT1G16840, AT1G17030, AT1G17160, AT1G17310, AT1G17410, AT1G17490, AT1G17520, AT1G18360, AT1G18440, AT1G18735, AT1G18740, AT1G18910, AT1G19490, AT1G19690, AT1G19715, AT1G20030, AT1G20490, AT1G21370, AT1G21440, AT1G21651, AT1G22030,
AT1G22540, AT1G22610, AT1G22660, AT1G22882, AT1G23149, AT1G23150, AT1G23201, AT1G23510, AT1G24140, AT1G24310, AT1G25500, AT1G25520, AT1G25530, AT1G26720, AT1G26900, AT1G27530, AT1G27620, AT1G27930, AT1G28020, AT1G28281, AT1G28390, AT1G29025, AT1G29110, AT1G29830, AT1G29840,
AT1G30250, AT1G30740, AT1G30760, AT1G30880, AT1G30925, AT1G31175, AT1G31690, AT1G31710, AT1G31790, AT1G32030, AT1G32190, AT1G32760, AT1G32928, AT1G32970, AT1G33100, AT1G33230, AT1G33530, AT1G33890, AT1G34300, AT1G42480, AT1G44414, AT1G44820, AT1G48530, AT1G48900, AT1G49580,
AT1G50120, AT1G51210, AT1G52020, AT1G52210, AT1G52320, AT1G52415, AT1G53370, AT1G53635, AT1G53640, AT1G53705, AT1G54320, AT1G54660, AT1G54840, AT1G55000, AT1G55360, AT1G55450, AT1G55700, AT1G55770, AT1G55915, AT1G56540, AT1G58090, AT1G59630, AT1G59860, AT1G59910, AT1G59960,
AT1G60480, AT1G60913, AT1G61353, AT1G61470, AT1G61490, AT1G61500, AT1G61750, AT1G61880, AT1G61930, AT1G62050, AT1G62870, AT1G63950, AT1G64235, AT1G64590, AT1G65070, AT1G65270, AT1G65710, AT1G65780, AT1G66320, AT1G66510, AT1G66530, AT1G66720, AT1G67050, AT1G67340, AT1G67750,
AT1G68140, AT1G68180, AT1G68200, AT1G68580, AT1G68620, AT1G68935, AT1G69160, AT1G71170, AT1G71180, AT1G71690, AT1G71865, AT1G71940, AT1G71950, AT1G72010, AT1G72200, AT1G73230, AT1G73430, AT1G73510, AT1G73530, AT1G73710, AT1G73760, AT1G73850, AT1G73885, AT1G74640, AT1G74730,
AT1G74780, AT1G74820, AT1G75000, AT1G75140, AT1G75530, AT1G75710, AT1G75800, AT1G75810, AT1G76360, AT1G77060, AT1G77650, AT1G77780, AT1G77790, AT1G78040, AT1G78060, AT1G78110, AT1G78500, AT1G78620, AT1G78790, AT1G78910, AT1G80120, AT1G80850, AT1G80990, AT2G01008, AT2G01020,
AT2G01023, AT2G01220, AT2G01510, AT2G01710, AT2G01870, AT2G02330, AT2G02970, AT2G03240, AT2G03460, AT2G04066, AT2G04260, AT2G04570, AT2G04790, AT2G05110, AT2G05647, AT2G05755, AT2G05830, AT2G07704, AT2G07711, AT2G07811, AT2G07880, AT2G08986, AT2G09800, AT2G13690, AT2G14690,
AT2G15980, AT2G16835, AT2G17080, AT2G17670, AT2G17880, AT2G19650, AT2G20060, AT2G20635, AT2G20940, AT2G22590, AT2G22790, AT2G22890, AT2G22900, AT2G23450, AT2G23700, AT2G24255, AT2G24755, AT2G25460, AT2G25790, AT2G26050, AT2G26730, AT2G26940, AT2G27140, AT2G27310, AT2G27580,
AT2G28390, AT2G28690, AT2G29300, AT2G30020, AT2G30160, AT2G30560, AT2G31390, AT2G31490, AT2G32150, AT2G32220, AT2G32295, AT2G32380, AT2G33890, AT2G34040, AT2G34140, AT2G34380, AT2G34510, AT2G35920, AT2G35970, AT2G36090, AT2G36210, AT2G36220, AT2G36240, AT2G36300, AT2G37035,
AT2G37110, AT2G37230, AT2G37810, AT2G37870, AT2G37890, AT2G38370, AT2G38510, AT2G38600, AT2G38905, AT2G39980, AT2G40116, AT2G40250, AT2G40700, AT2G41082, AT2G41160, AT2G41410, AT2G41810, AT2G42080, AT2G42450, AT2G42550, AT2G43500, AT2G44030, AT2G44060, AT2G44130, AT2G44250,
AT2G44330, AT2G44600, AT2G45720, AT2G45820, AT2G46150, AT2G46380, AT2G47050, AT2G47670, AT2G47790, AT3G01400, AT3G01513, AT3G02250, AT3G02460, AT3G02880, AT3G02910, AT3G03550, AT3G03580, AT3G04000, AT3G04140, AT3G04903, AT3G05000, AT3G05050, AT3G05165, AT3G05180, AT3G05300,
AT3G06130, AT3G06330, AT3G06570, AT3G06590, AT3G07120, AT3G07300, AT3G07350, AT3G07540, AT3G07580, AT3G08810, AT3G09690, AT3G09720, AT3G10035, AT3G10300, AT3G10950, AT3G11405, AT3G11930, AT3G11960, AT3G11990, AT3G13150, AT3G13210, AT3G13370, AT3G13670, AT3G13910, AT3G13965,
AT3G14480, AT3G14981, AT3G15110, AT3G15200, AT3G15410, AT3G15460, AT3G15550, AT3G15680, AT3G15800, AT3G15830, AT3G17290, AT3G17620, AT3G17890, AT3G17920, AT3G18170, AT3G18235, AT3G18360, AT3G20300, AT3G20850, AT3G21210, AT3G21371, AT3G21680, AT3G21755, AT3G22340, AT3G22910,
AT3G22968, AT3G22970, AT3G23840, AT3G24260, AT3G24710, AT3G24850, AT3G25410, AT3G25590, AT3G26350, AT3G26540, AT3G26770, AT3G26782, AT3G27150, AT3G27270, AT3G27416, AT3G28110, AT3G28200, AT3G28680, AT3G28840, AT3G28850, AT3G29060, AT3G29187, AT3G29340, AT3G30380, AT3G33055,
AT3G33058, AT3G41761, AT3G41979, AT3G42060, AT3G42660, AT3G43660, AT3G43690, AT3G43740, AT3G44380, AT3G44710, AT3G44793, AT3G44960, AT3G45070, AT3G45095, AT3G45250, AT3G45740, AT3G46240, AT3G46570, AT3G46610, AT3G46800, AT3G46810, AT3G46840, AT3G46990, AT3G47050, AT3G47580,
AT3G48080, AT3G48240, AT3G48460, AT3G49070, AT3G49130, AT3G49790, AT3G49840, AT3G49900, AT3G50340, AT3G51180, AT3G51320, AT3G51660, AT3G51760, AT3G52110, AT3G52390, AT3G52440, AT3G52605, AT3G52730, AT3G52800, AT3G53040, AT3G53235, AT3G53560, AT3G53950, AT3G54000, AT3G54310,
AT3G54360, AT3G55080, AT3G55720, AT3G56320, AT3G56350, AT3G56810, AT3G57220, AT3G57400, AT3G57800, AT3G58630, AT3G59310, AT3G59450, AT3G59765, AT3G59780, AT3G59940, AT3G60200, AT3G60930, AT3G61320, AT3G61550, AT3G62180, AT3G62320, AT3G63052, AT3G63390, AT4G00114, AT4G00305,
AT4G00530, AT4G00780, AT4G00893, AT4G01230, AT4G01245, AT4G01410, AT4G01650, AT4G01930, AT4G02180, AT4G02320, AT4G02820, AT4G02880, AT4G02940, AT4G03115, AT4G03443, AT4G03565, AT4G03600, AT4G05150, AT4G05400, AT4G06700, AT4G07915, AT4G08160, AT4G10200, AT4G10370, AT4G10490,
AT4G10650, AT4G10810, AT4G10925, AT4G11160, AT4G11670, AT4G11770, AT4G11930, AT4G12130, AT4G12450, AT4G12980, AT4G14301, AT4G14380, AT4G14900, AT4G15080, AT4G15630, AT4G16155, AT4G16410, AT4G16490, AT4G16640, AT4G16670, AT4G17085, AT4G17098, AT4G17270, AT4G17760, AT4G17800,
AT4G17940, AT4G18540, AT4G18920, AT4G18970, AT4G19370, AT4G19520, AT4G19720, AT4G19730, AT4G20250, AT4G20760, AT4G20930, AT4G20980, AT4G21240, AT4G22240, AT4G22400, AT4G22720, AT4G22800, AT4G23340, AT4G23490, AT4G23680, AT4G23740, AT4G24290, AT4G24530, AT4G24790, AT4G25390,
AT4G25433, AT4G25620, AT4G25707, AT4G26055, AT4G26120, AT4G26210, AT4G26280, AT4G26830, AT4G26880, AT4G27340, AT4G27390, AT4G27654, AT4G28815, AT4G29000, AT4G29030, AT4G29610, AT4G29690, AT4G29700, AT4G29780, AT4G30090, AT4G30390, AT4G30990, AT4G31020, AT4G31460, AT4G31615,
AT4G32160, AT4G32510, AT4G33120, AT4G33140, AT4G34065, AT4G34415, AT4G34500, AT4G34560, AT4G35070, AT4G35610, AT4G35785, AT4G35880, AT4G36010, AT4G36180, AT4G36840, AT4G36860, AT4G37170, AT4G37240, AT4G37700, AT4G38200, AT4G38250, AT4G38340, AT4G38660, AT4G38670, AT4G38760,
AT4G38900, AT4G38930, AT4G39240, AT4G39630, AT4G39720, AT4G39760, AT4G39880, AT5G01300, AT5G01710, AT5G01712, AT5G01881, AT5G02160, AT5G02240, AT5G02460, AT5G02890, AT5G03140, AT5G03560, AT5G03795, AT5G03930, AT5G04050, AT5G04250, AT5G05550, AT5G05710, AT5G05840, AT5G06060,
AT5G06380, AT5G06420, AT5G07260, AT5G07800, AT5G08060, AT5G08570, AT5G09620, AT5G09720, AT5G09760, AT5G09800, AT5G10040, AT5G10080, AT5G10340, AT5G10390, AT5G10830, AT5G10900, AT5G11230, AT5G11480, AT5G11550, AT5G11650, AT5G11770, AT5G11840, AT5G11870, AT5G11900, AT5G12010,
AT5G13100, AT5G13240, AT5G13500, AT5G13620, AT5G14030, AT5G14240, AT5G14280, AT5G14430, AT5G15520, AT5G15640, AT5G15680, AT5G16200, AT5G16340, AT5G16660, AT5G17350, AT5G17360, AT5G17380, AT5G17700, AT5G18390, AT5G19221, AT5G19570, AT5G19580, AT5G19890, AT5G20030, AT5G20165,
AT5G21050, AT5G21070, AT5G21130, AT5G21222, AT5G23170, AT5G23680, AT5G23690, AT5G23850, AT5G23930, AT5G23950, AT5G23955, AT5G24870, AT5G25752, AT5G25820, AT5G26180, AT5G26250, AT5G27230, AT5G27705, AT5G27750, AT5G27920, AT5G27925, AT5G28295, AT5G31804, AT5G35170, AT5G35200,
AT5G35416, AT5G35570, AT5G35760, AT5G35970, AT5G37210, AT5G37760, AT5G37790, AT5G38050, AT5G38220, AT5G38610, AT5G38680, AT5G38710, AT5G38810, AT5G41050, AT5G41390, AT5G41890, AT5G41920, AT5G41950, AT5G42000, AT5G42635, AT5G43620, AT5G44005, AT5G44400, AT5G44860, AT5G45290,
AT5G45450, AT5G45840, AT5G45920, AT5G46530, AT5G46990, AT5G47150, AT5G47400, AT5G47460, AT5G47940, AT5G48412, AT5G48775, AT5G48830, AT5G49700, AT5G51150, AT5G51220, AT5G51250, AT5G51260, AT5G51890, AT5G51950, AT5G52450, AT5G53230, AT5G53990, AT5G54064, AT5G54865, AT5G56960,
AT5G56980, AT5G57391, AT5G58160, AT5G58520, AT5G58680, AT5G58750, AT5G58820, AT5G58830, AT5G59100, AT5G59305, AT5G59613, AT5G59650, AT5G59830, AT5G60060, AT5G60700, AT5G61290, AT5G61350, AT5G61997, AT5G62065, AT5G62150, AT5G62720, AT5G62780, AT5G63130, AT5G63630, AT5G63960,
AT5G64110, AT5G64120, AT5G64430, AT5G64730, AT5G64910, AT5G65120, AT5G65480, AT5G65570, AT5G65850, AT5G65900, AT5G66310, AT5G66650, AT5G66660, AT5G66710, AT5G67020, ATAF1, ATCHX13, ATCOAE, ATH13, ATHXK4, ATL4, ATMDAR2, ATMPK8, ATPC1, AtS40-3,
AUF1, AZG1, BAM3, BAP1, BBX28, BBX31, BGAL14, BHLH92, BIM1, BLH4, BMY2, BOA, BPC5, BRG2, BRG3, BS1, BSK3, BT4, BT5, BUG22, C2, CAF1a, CARAB-AK-LYS, CAT6, CBF2,
CBL3, CBSX6, CCR2, CDC48C, CEL2, CEL3, CER7, CHAL, CHIP, CHX16, CHX20, CHX6A, CIB22, CID12, CIPK13, CIPK2, CIPK4, CIPK5, CIPK7, CKA1, CKS, CKX4, CLC-A, CLE19, CLO4,
CLT1, CNGC16, COX19-2, CP1, CPK7, CPN20, CRK16, CRK36, CRK40, CSLD4, CUL4, CYCA1;1, CYP710A1, CYP712A2, CYP71A23, CYP71B2, CYP721A1, CYP79F2, CYP81D1, CYP81D6, CYP81D8, CYP81F2, CYP81F3, CYP81F4, CYP81G1,
CYP84A4, CYP86A2, CYP91A2, CYP94B3, CYP96A2, CYSD2, D6PKL2, DAR3, DAW1, ddf2, delta-ADR, DGK2, DIC2, DJ1F, DND1, DOG1, DREB19, DUF 10, DUF7, DUT1, ECA4, ECB2, ECP63, ECS1, EDL3,
EIN2, emb1473, EMB1789, EMB2656, emb2726, emb2731, EMB2753, EMB2758, EMB2813, EMB3141, EMB975, ENODL16, ERD14, ERD5, ERD6, ERD7, ERF-1, ERF2, ERF4, ESD4, ESE2, ESP4, ETFBETA, EXL3, EXL5,
EXL7, EXO70B2, EXO70F1, EXO70H3, EXO84B, EXPA17, FAH1, FBA5, FBS3, FH6, FIP2, FKGP, FLA2, FLC, FLN2, FLS1, FTSZ1-1, FUM1, G18F, G3Pp1, GAE2, GAE3, GAE6, GAI, GBF3,
GBF4, GCP4, GF14 PHI, GGPS4, GH3.1, GIK, GIL1, GL3, GLC, GLIP5, GLR2.9, GolS3, GPAT5, GPAT7, GRF9, GRP7, GRX480, GSL1, GSO1, GSO2, GSTU14, GSTU22, GTE7, GYRB3, HA1,
HAM3, HAP13, HAT3, HB-2, HB24, HB31, HB5, HDA6, HDG9, HIS1-3, HMA1, Hop2, HOS3-1, HSL1, HSP18.2, HTA7, HTH, HTR11, ICK5, IP5PII, IPMI1, IPT7, iqd21, IQD25, IQD26,
J11, JAZ3, JAZ5, JLO, JMJD5, JP630, KAT1, KCO6, KCS19, KOM, KT1, LAC1, LAC12, LAC3, LARP1c, LBD22, LCR12, LEA3, LecRK-I.9, LOG5, LPA2, LPAT3, LRR XI-23, LRX2, LRX3,
LTA2, LTP4, LUP1, LUP2, LUT1, MAF3, MAKR4, MAN7, MAPKKK18, MC9, MDAR6, MEE12, MET1, Mfl1, MGL, MIR168b, MIR2111a, MIR399b, MIR777, MKK10, MKK9, MLO2, MPL1, mSFC1, MSI2,
MSL6, MTO1, MUG1, MUR3, MYB50, MYB70, MYB78, MYB90, NAC025, NAC2, NAP7, NCED2, NCED4, NCED5, NCLPP7, NET3A, NF-YC10, NF-YC2, NHX1, NHX8, NIA1, NIA2, NIP3;1, NPR1, NPY5,
NRT2.4, NRT2.5, NRT2.7, NTMC2T6.2, NTRA, NTRC, NUC, NUC-L1, NUDT20, OFP1, OPT7, OSH1, OTP43, OTP86, OTS2, OXS3, P1R3, PAB8, PAD4, PARG2, PCR11, PD1, PDE340, PDF1.3, PDLP6,
pEARLI4, PEI1, PEPKR1, PERK8, PEX10, PG1, PGK1, PGP10, PGPS2, PGSIP4, PGSIP5, PHS1, PHT1;5, PHT1;8, PHT3;2, PHT4;3, PIP5K3, PIRL3, PLA-I{beta]2, PLL2, PLP9, PLS, PMDH2, POK1, PP2-A11,
PP2A-3, PP2A-4, PPa3, PRA1.G2, PRK3, PSAH2, PTAC16, PTAC3, PUB19, PUB25, PUB26, PUB38, PUM20, PUP5, PUT5, QWRF8, RABA4B, RABA5E, RAC2, RAD51C, RAD52-1, RALFL22, RBOH F, RCD1, REF6,
REME1, RFC3, RGL1, RGLG1, RH8, RHB1A, RHD1, RHD6, RHL1, RIBA3, RING1, RKF3, RL5, RLK902, RLP39, ROH1, ROPGEF8, ROT3, RPA, RPK2, RPL23AB, RPS17, RPS9, RSZ22, RXW8,
SAC9, SAMTL, SAP18, SAR1, SBP1, SBP2, SBTI1.1, SCL8, scpl41, scpl48, SD2-5, SDG16, SDR2, SDS, SE, SETH3, SGP2, SHA, SHM2, SIEL, SIG2, SIP1, SIR, sks13, SLD5,
smB, SMU1, SNRK2.10, SOG1, SOL1, SOM, SPA3, SPD1, SPX4, SR1, SRF4, STN1, STP6, STRS2, STT3A, STY1, SUB1, SUC2, SULTR4;1, SUS2, SWA1, SWEET2, SYD, TAAC, TAF13,
TAF14, TCP10, TDT, TEM1, TGA6, TH8, TIC21, TMT1, TOP3A, TPPH, TPR12, TRA2, TRB2, TRFL2, TRN1, TSF, TTA2, TTL3, TTL4, UBA1, UBC10, UBC5, UBP25, UCC3, UCP5,
UGP3, UGT84A3, UKL2, UMAMIT17, UMAMIT7, UNE1, UNE18, VGD1, VIM5, VIP1, VOZ2, VTE5, WAVH1, WAVH2, WLIM2a, WOX4, WRI1, WRKY15, WRKY17, WRKY35, XBAT33, XLG2, XRCC2, XSP1, XTH19,
XYL1, XYL4, YCF37, YSL8, YUC8, ZFP4, ZIP11, ZIP12, ZIP3, ZIP5, ZYP1a
